Organism: Homo sapiens
Source: Harmonizome dataset GeneSigDB Published Gene Signatures
Set type: PubMedID
Association: gene-PubMedID associations by PubMedID of publication reporting gene signature
Measurement: association by data aggregation

Genes (49):
ACOX1, ACTN4, ANGPTL4, ARSA, ATOX1, BCL2L1, BRI3, CD14, CLDN3, CP, CPT1A, CTSA, CTSL, ECH1, ECI2, ELF3, EPHX1, GCH1, H2AX, HMCES, HTATIP2, IGFBP5, ITGB4, LBP, LGALSL,
LITAF, LMNA, LSR, LTBR, MAPKAPK2, MCRIP1, NFE2L3, PAXBP1, PIGQ, PIK3R1, PRKCSH, PSMA7, PSMC1, PSMC3, PSMD11, RELA, RNASE1, SHISA5, SLC3A2, SLPI, SPINT1, STARD3, TAX1BP3, TSPAN33

Gene set: 19408105-Table4
Study: PMID:19408105
Link: http://genesigdb.org/genesigdb/signaturedetail.jsp?signatureId=19408105-Table4
